Cell type: M2 macrophage, Stomach, Gastric Cancer
Species: Homo sapiens
Database: CellMarker 2.0
Cell Ontology: CL:0000890
Papers: Mapping the genomic diaspora of gastric cancer. Nature reviews. Cancer 2021 (PMID 34702982) | A Dynamic Transcriptome Map of Different Tissue Microenvironment Cells Identified During Gastric Cancer Development Using Single-Cell RNA Sequencing. Frontiers in immunology 2021 (PMID 34745098) | Integrated DNA and RNA sequencing reveals early drivers involved in metastasis of gastric cancer. Cell death & disease 2022 (PMID 35449126)
Tissue: Stomach
Condition: Gastric Cancer

Marker genes (7):
- CCL18 (C-C motif chemokine ligand 18): experiment (PMID 34745098)
- ARG1 (arginase 1): experiment (PMID 35449126)
- MRC1 (mannose receptor C-type 1): experiment (PMID 34745098)
- CCL13 (C-C motif chemokine ligand 13): experiment (PMID 34745098)
- CCL23 (C-C motif chemokine ligand 23): experiment (PMID 34745098)
- CD163 (CD163 molecule): experiment (PMID 34745098, 35449126); review (PMID 34702982)
- IL10 (interleukin 10): experiment (PMID 35449126)
